NFIB (nuclear factor I B)
Homo sapiens, DoRothEA, low-confidence levels D and E

Confidence scale: A (highest, curated) to E (lowest, predicted from motifs or co-expression)

Confidence E, positive mode of regulation (335):
KLF12 TIE1 CDKN1A SSBP2 EGFR CAV2 ITM2A CCND2 ASPA CYP4X1 TCF4 FGF10 TCIM FUT8 DIPK2B PTPN21 AGTR1 TMEM135 RHOJ JCAD PREX2 TENT5A ZDHHC17 CAP2 ECM2
PICALM ERG ABCA8 TCEAL7 DZIP1 ABI2 PLSCR4 CYP39A1 ADH1B EDNRB LHFPL6 TTLL7 PDE9A SORBS2 FLI1 UNC5C RBMS1 ZBTB18 FIGN EDNRA RBFOX2 CHRD SGCB CXXC4 WWTR1
EPB41L2 PALMD MMP16 NIPAL2 LEPROT CDH6 ASAP3 ATF7 NR2F2 ADD3 SYCP2 CSRNP3 TM4SF18 FBXL7 PPP1R9A ZFPM2 C18orf54 CHRDL1 RGL1 DCBLD2 PLA2G5 CDC14B ITSN1 TUSC3 STIM2
SLC39A10 PARD3B AFAP1L2 RNF125 ZNF462 TMEM47 DACT2 ECSCR SLC35G2 TMOD2 CAMKK2 CCDC149 PEAK1 TLL1 WWP1 COL25A1 ZDHHC15 PLCG2 MCC ZBTB10 HMGB1 ARHGDIB SHROOM4 FER FLRT2
PLCXD3 PLCB4 CC2D2A GUCY1A2 GDPD5 FOLH1 SPTBN1 NFIA ARHGAP29 DACH1 CDK6 KALRN SMAD4 TTC23 VPS36 ID4 PCDHB16 RUNX1T1 CD34 PDE7B IL33 FGF12 CFH OSGEPL1 DOK5
BICD1 CHIC1 KATNAL1 TMEM63A YAP1 ITGB8 CYYR1 RIN2 ZNF791 SRGAP2B ARHGAP12 SNCG PACSIN3 PTK2 CPNE8 ZMYM4 FOXP1 FKBP9 VPS13C NOVA1 ANTXR1 SLC66A3 C3orf70 DSEL FAM171B
TGFBR2 ELK4 DCLK1 LPP COL5A2 PCDHB14 NTN4 EBF3 CAV1 RAVER2 MBNL1 AFAP1L1 PRRG1 PLCB1 FMOD EMP2 GNG11 PRRX1 FZD4 C2CD2 B2M MEIS2 MLLT3 POGLUT3 PPP1R12A
TTC28 MMRN2 TAB3 SLC16A2 LIX1L STON1 ARHGAP42 BMPR1A ABCA10 MBP ATP8A1 CA5B NES RAI14 ST6GALNAC3 STX7 IGIP SETBP1 CASD1 CADPS2 CHN1 PKP4 MGP MDFIC JAG1
CAVIN1 TET1 CNRIP1 COL1A2 ENTPD1 ATXN7L1 ABCC9 FAM78B ENTREP1 MEOX2 PLA2R1 MTUS1 IRAK3 CSNK1G3 CFL2 TLE2 C7 DDX60L NAV3 DOCK1 RFTN2 DPYSL3 FYN SMIM10 NAPA
STOX2 RBMS2 CEP170 PHLDB2 WIPF1 NRN1 JAM2 DCN GUCY1A1 PSIP1 CLSTN2 PTPRU MARK1 OPHN1 TRPS1 TMEM263 CNPY4 DPYSL2 ADGRL3 C12orf60 IGFBP4 PDE5A SPRY2 TCF12 RARB
ABCA9 ANKRD6 QKI GRB10 HIP1 MTAP NRP1 PKD2 EPB41L1 WNK2 TRIM2 ADGRL2 RNF152 SYTL2 EFS CSGALNACT1 CFI MEIS1 PLCL1 FKBP7 ARHGEF10 RBMS3 DTNA IL17RD TINAGL1
KDR SGCE NCALD CEP112 HMCN1 TNFSF10 EVI5 OGFRL1 NEGR1 EMCN SEPTIN7 COL6A3 BICC1 MAN1C1 RAD54B ETS1 PRICKLE2 RASSF9 ERBB4 ABCA6 PLS3 LRCH3 ARL15 ARHGAP18 CDC42BPA
PPP3CA PCDH9 TSPAN12 ZNF280D FKBP10 NTRK2 ZNF521 SLFN11 MYLK EBF1 SWAP70 MEF2C UACA SHE TSHZ2 LPCAT2 SEPTIN8 P4HA2 ATP2B4 SEPTIN4 EPDR1 LDB2 WFDC2 GABPA GIPC2
EBF2 NEK5 LRP6 ZNF347 MID1 TMEM108 HNMT SULF1 SLC16A4 PIR
